# GAUGGGG

Organism: Gallus gallus
Source: miEAA, miRBase Seed family mature

microRNAs (2):
gga-miR-1550-5p, gga-miR-6608-5p
